Gene set: NF-kappaB p50/p65 complex
Species: Homo sapiens
Database: Enrichr library Jensen COMPARTMENTS
Set type: proteins located in a subcellular compartment
Resource: http://compartments.jensenlab.org/

Genes (39):
- ACOT1 (acyl-CoA thioesterase 1)
- ADRB1 (adrenoceptor beta 1)
- ALCAM (activated leukocyte cell adhesion molecule)
- ATF2 (activating transcription factor 2)
- BCL3 (BCL3 transcription coactivator)
- BIRC3 (baculoviral IAP repeat containing 3)
- CAST (calpastatin)
- CBX1 (chromobox 1)
- CD40 (CD40 molecule)
- CD86 (CD86 molecule)
- CEBPB (CCAAT enhancer binding protein beta)
- COL7A1 (collagen type VII alpha 1 chain)
- CSN2 (casein beta)
- CTSA (cathepsin A)
- CXCL8 (C-X-C motif chemokine ligand 8)
- FGF16 (fibroblast growth factor 16)
- FOSL2 (FOS like 2, AP-1 transcription factor subunit)
- ICAM1 (intercellular adhesion molecule 1)
- IL1B (interleukin 1 beta)
- IL1RAP (interleukin 1 receptor accessory protein)
- IL6 (interleukin 6)
- JUN (Jun proto-oncogene, AP-1 transcription factor subunit)
- MALT1 (MALT1 paracaspase)
- NFKBIA (NFKB inhibitor alpha)
- NFKBIB (NFKB inhibitor beta)
- NFKBIE (NFKB inhibitor epsilon)
- PRLR (prolactin receptor)
- PTN (pleiotrophin)
- RBPJ (recombination signal binding protein for immunoglobulin kappa J region)
- REL (REL proto-oncogene, NF-kB subunit)
- RELB (RELB proto-oncogene, NF-kB subunit)
- SH2B3 (SH2B adaptor protein 3)
- SLC5A5 (solute carrier family 5 member 5)
- SRSF2 (serine and arginine rich splicing factor 2)
- STAT6 (signal transducer and activator of transcription 6)
- TAB1 (TGF-beta activated kinase 1 (MAP3K7) binding protein 1)
- TFF3 (trefoil factor 3)
- TNF (tumor necrosis factor)
- TSHR (thyroid stimulating hormone receptor)
